Organism: Mus musculus
Source: Gene Ontology annotations
Aspect: biological process
Evidence codes: IGI genetic interaction; IMP mutant phenotype

Genes annotated directly (3):
- Cdkn2a (cyclin dependent kinase inhibitor 2A): involved in, IGI with Apoe PMID:20381282
- Mef2c (myocyte enhancer factor 2C): involved in, IMP PMID:16775627
- Sirt1 (sirtuin 1): involved in, IMP PMID:20042607

GO term: positive regulation of macrophage apoptotic process
Any process that activates or increases the frequency, rate or extent of macrophage apoptotic process.
Identifier: GO:2000111
Parent terms: is a positive regulation of myeloid cell apoptotic process; is a positive regulation of leukocyte apoptotic process; is a regulation of macrophage apoptotic process
Regulates: positively regulates macrophage apoptotic process
